Organism: Homo sapiens
Source: Enrichr library Enrichr Users Contributed Lists 2020
Set type: gene lists contributed by users
Resource: https://maayanlab.cloud/Enrichr

Up-regulated or higher (277):
SPC24 IGSF3 HOXA13 NEIL3 ISX ASF1B EDIL3 ECT2 CD200 ACAN KIF2C MAGEA9B TOP2A EBF1 ESM1 UBE2T ERCC6L CPXM1 SEZ6L2 RUMY2 CHAF1B UHRF1 OIP5 NCAPG PBK
KIFC1 MAPK8IP2 EMX1 RAD54L OTX1 CDKN2A BUB1B THBS4 EPS8L3 MYCN SSX5 AKR1B10 MKRN3 SSX7 MKI67 COL15A1 SPOCK1 GPR158 THY1 TP73 GTSE1 DIO2 ELFN2 FOXS1 MESP2
DEPDC1 PLVAP CENPI FATE1 APLN SSX1 CCNA2 SPINK1 MDK SPC25 RBM24 ANLN NXPH4 BUB1 CENPM PTTG2 TRIM31 SSX2 CDKN3 TRAIP ROBO1 XRCC2 UBE2C E2F7 IQGAP3
ARHGAP11A ZWINT LCN2 CSPG4 CDCA3 PLK1 NEK2 RIBC2 IGF2BP1 HOXD8 GPC3 RAD51AP1 MYBL2 RASD2 ZIC5 ASB16 BIRC5 MCM2 CCNE1 MAGEA10 MAGEA11 SCN4A FAP KIF15 COL7A1
TTC39A RAB3B SHCBP1 KIF11 POLQ VWF CDH13 LEF1 E2F2 GNAZ E2F8 EBF2 GSDMC KIF4B MESP1 PKMYT1 LPL MUC13 ACTN2 MAGEA2B CAMK2N2 TRIP13 EME1 ACTG2 SSX4
PRC1 WDR62 CDCA5 HJURP LRRC1 DEPDC1B CCDC28B KIF23 PTTG3P TCF19 KIF18B TK1 OR51E1 COXFA4L2 EZH2 SSX9P COCH SSX2B CDC6 CCNB1 CDT1 MYO1A CKAP2L TLX1 CDCA2
B4GALNT1 RUMY4 CCNF KIF4A TGM3 CENPA CDC25C SLC26A6 ASPM CENPF MAGEA6 MELK MMP11 EEF1A2 RUMY1 COL9A1 MAPT DNAJC6 CAP2 CD34 CA4 CDC45 KIF18A MYO18B CDKN2C
GPRIN1 RAD51 CDK1 MRAP2 SEMA5B BAIAP2L2 SSX6P ZIC4 ETV4 MAGEA12 RPS6KL1 SFN RTKN2 FANCD2 SSX8P OLFML2A SSX3 HOXD9 EXO1 E2F1 BCAN OLFML2B NUF2 MAGEA2 FANCI
KIF14 SLC7A11 NDC80 PITX1 TROAP MAGEA9 CCL25 PLXDC1 STIL RDM1 GHRHR DIAPH3 RASL12 DTL SLC6A8 SIX2 CENPK STC2 RASGRF2 CPLX2 CLSPN SKA1 DSCC1 NOX4 SIX1
AURKB PTTG1 SSX4B FSTL4 GLDN RECQL4 PLXNC1 CDC20 CDCA8 SKA3 RUMY3 HIGD1B CCNB2 CELSR3 AURKA LYPD1 UBD TNFRSF4 COX4I2 HELLS HMMR NCAPH MAGEA1 MAGEA4 AKR1B15
GABRD RACGAP1 FOXM1 NRCAM NT5DC2 MND1 LY6H SPINK5 CTHRC1 MAGEA8 FBXO43 FOXD2 FLVCR1 MAGEA3 TTK GINS1 HCN2 RRM2 CEP55 KIF20A ZIC2 DUSP9 MAD2L1 CENPE DLGAP5
SACK1D MCM10

Gene list: hcc
